GO term: determination of left/right asymmetry in lateral mesoderm
Species: Bos taurus
Database: Gene Ontology annotations
Description: The establishment of the lateral mesoderm with respect to the left and right halves.
Identifier: GO:0003140
Parent terms: is a determination of left/right symmetry; part of lateral mesoderm development
Aspect: biological process
Evidence codes: IEA electronic annotation

Genes annotated directly: involved in, IEA (5):
CITED2 NODAL SHH SMAD2 SMO
